Organism: Homo sapiens
Source: Harmonizome dataset GeneRIF Biological Term Annotations
Set type: biological term
Association: gene-biological term associations from literature-supported statements describing functions of genes
Measurement: association by literature curation

Genes (1031):
PABPC1, CREB3L2, MIR9-1, ARL2, OXTR, PDSS2, AK4, TRPM1, TDRD3, NFASC, IL13RA2, AGAP2, C1R, TYMS, ESR1, PIAS3, BAX, DYRK1A, NPR2, GALNS, CALR, TRPM7, CYP3A4, CSF3R, CCND1,
MIR9-3, NAP1L4, SPRR3, ST8SIA4, CALML5, ZCRB1, CYBB, TNXB, SUPT4H1, FOXO1, SCN5A, MYOC, RXFP1, ADIPOQ, UGT1A1, PDGFRA, G6PD, SELE, MIR20A, HLA-DQA1, MMP9, DYSF, HYAL1, ABCB4, IL11RA,
CHRM2, IL1B, ABL1, TNFRSF10C, HDAC11, MAPK8, CCL5, PLA1A, NOX1, BMPR2, NRG1, NPFFR1, BRCA2, ARL3, RELN, GJB1, FGF3, ARHGEF7, XDH, CFB, OGG1, F8, TTR, APOB, HYAL2,
MIR196B, TARDBP, GH1, RUNX1T1, GATA6, CDH1, GNB3, IGF1, PIN1, RTN4, ECI2, KCNQ1OT1, NRP2, HFE, GMFG, NUP98, SNRNP70, KCTD12, LUM, POTED, XYLT2, SREBF2, STK4, MIR330, FGFR2,
SMC5, TRPV4, POC5, FSHB, SERPINE1, FOXP3, BCR, VGLL3, RYR2, ELN, COL2A1, DPP9, HLA-C, G6PC3, OCLN, ADAMTS18, ACTA2, SH3D19, CR2, FCN2, ABCB1, SLC28A1, HAMP, MCAM, PECAM1,
BDKRB2, TIMP2, FAS, NDOR1, TRPM8, MICA, CES1, ZRANB2, IGFBP1, TLR3, TMSB4X, MIR10B, CYP2D6, BAG2, ZNF804A, TBX21, OLIG2, ITGAV, ACAN, ASPA, CD86, EGF, SLC4A1, NEUROD1, CAMK2A,
TYROBP, MECP2, KRT15, SLCO1C1, CCR6, DOCK8, TFPI2, NOTCH1, NSMCE3, TGM2, PRF1, ERCC1, ID4, CDX2, NAMPT, RETN, TNFAIP1, LTF, CD36, PRKCQ, ASCL1, NCOA2, BHMT, DRD2, PAG1,
LAMB3, LDLR, HNF1A, DAG1, COX20, MLH1, CSNK2A1, FASLG, MMP7, PARP1, PROC, CRHR1, BAG3, ERMAP, GRIN2C, NPM1, SULT2A1, PLAU, IFNL3, ANXA10, P2RY12, NLRC5, UMOD, TRAPPC9, PTP4A3,
MKNK1, CYP2C9, CTSD, C4B, PKN1, ATP1A2, RAC1, RLN1, RNF168, NSD2, F2RL1, STAT2, RAC2, B4GALT1, AR, RS1, SLC1A1, AKT2, HMGA2, VWF, IL7R, SLC31A1, GZMK, CYBA, TNFRSF1A,
HELT, TNFRSF11A, KRT7, KCNJ14, HLA-DRB1, TMPRSS5, COL7A1, TGFB1, DAGLB, COL8A2, TPM1, HLA-B, CYP2A13, THBS1, OSMR, TP63, SLC13A4, CD1D, ADA, MAPK7, SP3, ATP7B, GNE, SLC22A1, CHRNA7,
SCNN1D, ANKK1, HBG2, ADAMTS20, EIF4E, LRRK2, MIR519D, IGF2BP1, FCRL6, MBTD1, KCNQ2, AIRE, FLOT1, IL11, ATP5PF, ITGB2, SLC24A5, MUC5AC, SRGAP1, GDI1, FLT1, TREM1, PID1, TNFSF12, SOX2,
MIA2, TFR2, RB1, MICB, B2M, CCDC40, NCF2, NME5, NPC2, ENPP1, CBFA2T3, IL12B, EFNA1, LMNA, SOD1, KIR3DS1, ACE, NRXN3, GBA1, GBE1, THBD, MEOX2, MDM2, PPP1R14A, ATP2A2,
TSC2, ITGAE, MSH6, PLAUR, CMTM1, NEDD1, CLU, EZHIP, ATP7A, PCSK9, NEB, HDAC6, PRDX5, EDF1, PROM1, ACSM1, PGA3, ADCY5, CCN2, MIR221, BAG1, TLR2, ALDH7A1, ATXN1, RRM2B,
ACADM, RGS2, CAB39L, THRB, HLA-G, CASP7, PDCD1, RHD, CDKN1B, POU2F1, PRSS1, MYCN, SCNN1B, TWIST1, CD24, PSMB7, KIT, PKD1L2, FGFR3, EPHA2, ICAM1, PINK1, RIPK1, ETV6, IFNB1,
MASP1, FYN, LAMA2, CLEC9A, CCNQ, PDIA3, INHA, HPSE, ANXA2, SMC6, PIK3CG, CACNA1A, BCL2L11, POSTN, AMELX, RACK1, SCN9A, NXN, FLG, CD19, KCNQ4, ADAMTS4, GJB2, ADHFE1, CMTM4,
EBF1, STAT6, GSTZ1, ACYP1, CDH2, CMTM8, PROX1, DICER1, KCNJ10, HAS1, CXCR2, STAT1, C9orf72, MT3, IGF1R, VIM, CDH3, NME9, TFE3, CFTR, CASP9, SMO, TAB2, SQSTM1, ATRN,
CYP1A1, SDHA, JAK2, ITGB1, HSD17B1, TICAM1, CYP2E1, F13A1, SFTA2, CASP3, HADH, CXCL13, ATOX1, CANX, MECOM, BHMT2, MYH11, STAT3, ACVR1, HAX1, TGFBR2, CCR5, SLC1A3, IMPA2, HPGD,
MC1R, APTX, CSK, ERG, CA4, RNF167, NAGS, ICOS, BCL2, MAN2B1, CXCR3, DAO, ENHO, SFTPD, HTR3A, RPS19, IL4, RANBP2, CHGA, VEGFA, POR, PML, ANXA7, SHC1, MIR101-1,
EGR1, ALK, MIR7-2, APOA1, ORM1, TF, BCAP31, ELMO1, ADM, MAPT, GHSR, H4C16, TCHHL1, SCD, TEAD1, UBTF, MLH3, EZH2, RUNX1, DSG1, SCAF1, SLC25A15, HRAS, HP, CRTC1,
IL1RN, SLC25A2, HSPA8, LGI1, DEFB105A, F5, PODN, TGFBI, CARM1, FECH, LMAN1, NBN, MUTYH, GRN, SMC1A, BRCA1, SLC25A13, KCNH2, KDR, SYK, MAPK8IP1, ARHGAP4, IDH1, PCNA, EP300,
MTSS1, PIBF1, NPVF, MIR137, CA8, ZHX1, AZGP1, SNAI2, CMTM6, TET2, TECTA, SHOX2, NPPC, GHRL, PSAP, SDHD, CHUK, SP100, KCNIP4, FPR2, CTLA4, CAT, HSP90AA1, GPR55, NTRK2,
IGF2BP3, TACSTD2, EIF2AK2, XPC, PHOX2B, ACVRL1, GPR183, E2F1, STAT4, SRP9, TIMP1, SCN4A, NR3C1, STX1B, F9, GZMB, PCBP1, FBN1, NCK1, MIR7-3, HS6ST1, AHRR, MIR21, AVPR1B, MIR17,
EIF2S3, POC1A, INS, ERBB3, MMP14, AHSA1, MIR222, PRKAG2, MIR26A1, CHORDC1, MYOZ2, DSG3, CRX, MAOA, HIF1AN, AIPL1, CHRNG, MIR155, PARD6A, EDA2R, APEX1, PLG, TGFB2, ZBP1, SLC25A4,
NAP1L1, AQP4, COQ4, HTR2A, IDO1, WRN, EFEMP2, DRC2, TNFSF11, SOX6, LEPQTL1, CD34, NPPB, AKR1C2, SDHB, HS6ST2, SLC19A3, CCN4, IL7, MAML2, LHX4, SLCO1B1, HLA-A, ALOX12B, TRIM2,
ALPL, CREB1, LANCL2, CMTM2, KCNIP2, MIR9-2, DAXX, IFNA1, EWSR1, PDPN, APLNR, ABCA4, ALAS2, CHI3L1, PKD1L3, PALLD, CTNNB1, EPCAM, PMAIP1, STAMBP, SLC26A4, TPH2, NLRP3, PIGR, SLC22A2,
NGF, CYP21A2, NOTCH3, APLN, P2RX1, IGFBP2, SF3B1, BAP1, FMN2, NQO1, RNF10, S1PR5, PTCSC3, MET, CNNM4, TNNT1, SMARCA5, SLITRK6, RPS2, PTH, INSL5, PRKN, RIN3, CD302, SRD5A2,
ITGB1BP1, CD8A, C3, HSDL1, JAG2, CEBPA, HTR1B, MATR3, IFNAR2, AKT1, MIR27A, EPM2A, ADSL, CXCL8, APOH, SMNDC1, EPM2AIP1, PRNP, TAB1, SCGB1A1, ABCG2, BBS7, HMGB1, CXCR1, CD3G,
EPOR, TWNK, DDAH1, P2RX7, ABCC2, SRP14, CDKN2A, CCDC30, GJB6, SLC6A3, MAN2B2, AARS2, CD44, EP400, MYL11, ERCC4, SNCA, GSTT1, RBPJ, GJA1, CDKN1C, G0S2, FGFR1, ATP2B1, ZAP70,
ATP13A2, SIM1, POLG, BTRC, APBB1, JARID2, CDK2, CALM1, IL22, CPAMD8, ORAI1, MIR182, FMR1, TDG, RAB6A, MIR7-1, RECQL4, SCN2A, IDUA, PTGES, GSTP1, PPOX, MIR23B, ASL, EBI3,
SLC5A6, HESX1, PIK3CA, ORM2, GHRH, GSTM1, FOXL2, CYP2A6, CD83, WT1, MASP2, MIR103A1, WDR35, HBB, CITED4, KCNQ5, GPR143, L3HYPDH, PRPF19, ANXA11, GHR, SGCE, ATP2A1, RBCK1, ITGA1,
CAMK2B, ANO10, BCL2A1, HMOX2, INSR, SDC1, BAK1, AADAT, BCL2L1, IGF2, ALOX12, RET, MAPK14, FIP1L1, FHL1, SHOX, CBFB, PTCH1, CDKN1A, PLA2G7, HNRNPA1, TLR4, LTB4R, BABAM2, MGST2,
EGFR, NR1I2, C1QA, MSLN, ANXA1, FANCM, IDH2, FYCO1, UQCC2, ASXL1, SMN1, GATA4, SERPING1, SHH, DMD, NTS, FRZB, PAX3, CAMK1, VKORC1, SLC19A2, CMTM5, SFTPC, SRGAP3, CD59,
NHERF1, APP, SLC25A5P8, DUOX2, KCNMB1, TERT, TBXA2R, ATL1, COL11A2, GDAP1, GCK, CXCR4, NUCKS1, BCHE, CCNA2, OXT, CASP2, NFKB1, FA2H, CCND3, SLC45A3, DNM1L, ALDH1A1, IL10, CASP8,
TRAC, PPARG, AP5M1, CYP26A1, AXIN1, FNDC5, PF4, DNAJA2, SRC, MAP3K7, HEXIM1, SPP1, CXCL10, PMP22, BCL11A, EPHB2, EDN1, SERPINA1, CD247, F2, SH2D1A, DTNBP1, MAPK11, MC4R, HMOX1,
PLEKHG4, TP53, IFNG, UBE3A, CD3E, LRBA, CASR, NPR1, SIRT4, MYC, MBL2, PMS2, KIR3DL1, KDM8, CMTM7, GUCD1, SCN1A, DRD4, ECPAS, CMTM3, FTH1, HINFP, CR1, LEPR, IL18,
PDSS1, MIR31, IAPP, NCKIPSD, CIITA, DCTN1, AHCY, FOXN1, ABCC4, RSPO1, MITF, CD81, TOMM40, SURF4, DNMT3B, NT5C3A, LEP, TJP1, NF1, LARS1, MIR148A, FABP1, FLT3, SRSF2, CTCF,
MPZ, DDX3X, ERBB2, TKTL1, KCTD11, PON1, VCAM1, CD55, VCP, MIR34A, GNAS, MSH2, ACSL1, PRDX4, VAV1, STIL, CRP, PSEN1, PNPLA2, TRPM2, F7, CYP19A1, APC, SLC6A4, EDEM1,
NAV3, NR1H3, MFN2, LCN2, HLTF, DEL9P, ITGA5, LOX, DNMT3A, RRP1B, TREML1, ARSA, BRAF, PLPPR5, SULF2, CES2, INHBB, SLC1A2, LHCGR, SNCB, MUC1, CPT2, CHAF1B, SMARCB1, AP3B1,
SEC63, GATA3, FGF23, TPI1, CCND2, CSNK1A1, DRD3, TNFRSF11B, DAGLA, TNF, CD3D, HNF4A, YTHDC1, SLC5A5, KMT2A, MKI67, SCGN, ATF7, XIAP, NTRK3, MTOR, SLC22A3, SNAP29, HIF1A, COPE,
FLI1, GRM6, APOE, EPO, WT2, ANGPT1, NLRP6, NCAM1, EPAS1, ANG, KCNIP3, SDC4, EPG5, MRC1, MIR101-2, GPR101, DEFB106A, F3, ADRB2, DPP6, SIRT2, CD80, CD1B, XRCC5, PPARA,
H3-4, XRCC6, DOK5, MEFV, MME, HOXA10, JUN, KLF4, SP1, UBE2Q2, COL1A1, BDNF, KRAS, PAH, FDPS, MIR10A, AOX1, FH, PHYH, F12, FOS, ABCC5, IDS, MMP3, BSCL2,
SNAI1, NOD2, EFEMP1, OPA1, GAA, MUL1

Set: characterized
